CTCF (CCCTC-binding factor) (part 12 of 18)
Homo sapiens, GTRD 20.06

Method: at least one ChIP-seq meta-cluster of the factor in the promoter, -1000 to +100 bp from the transcription start site

Bound genes, continued:
ISG20, ISG20L2, ISL1, ISL1-DT, ISL2, ISLR, ISLR2, ISLR2-AS1, ISM1, ISM2, ISOC1, ISOC2, IST1, ISX, ISY1, ISY1-RAB43, ISYNA1, ITCH, ITFG1, ITFG2, ITFG2-AS1, ITGA1, ITGA10, ITGA11, ITGA2,
ITGA2B, ITGA3, ITGA4, ITGA5, ITGA6, ITGA7, ITGA8, ITGA9, ITGA9-AS1, ITGAD, ITGAE, ITGAEP1, ITGAL, ITGAM, ITGAV, ITGAX, ITGB1, ITGB1-DT, ITGB1BP1, ITGB1BP2, ITGB2, ITGB2-AS1, ITGB3, ITGB3BP, ITGB4,
ITGB5, ITGB6, ITGB7, ITGB8, ITGB8-AS1, ITGBL1, ITIH1, ITIH2, ITIH3, ITIH4, ITIH4-AS1, ITIH5, ITIH6, ITK, ITLN1, ITLN2, ITM2A, ITM2B, ITM2C, ITPA, ITPK1, ITPKA, ITPKB, ITPKB-IT1, ITPKC,
ITPR1, ITPR1-DT, ITPR2, ITPR3, ITPRID1, ITPRID2, ITPRIP, ITPRIPL1, ITPRIPL2, ITSN1, ITSN2, IVD, IVL, IVNS1ABP, IWS1, IYD, IZUMO1, IZUMO1R, IZUMO2, IZUMO3, IZUMO4, JADE1, JADE2, JADE3, JAG1,
JAG2, JAGN1, JAK1, JAK2, JAK3, JAKMIP1, JAKMIP1-DT, JAKMIP2, JAKMIP2-AS1, JAKMIP3, JAM2, JAM3, JAML, JARID2, JARID2-AS1, JAZF1, JCAD, JCADP1, JCHAIN, JDP2, JHY, JKAMP, JKAMPP1, JMJD1C, JMJD1C-AS1,
JMJD4, JMJD6, JMJD7, JMJD7-PLA2G4B, JMJD8, JMY, JOSD1, JOSD2, JPH1, JPH2, JPH3, JPH4, JPT1, JPT2, JPX, JRK, JRKL, JSRP1, JTB, JTB-DT, JTBP1, JUN, JUNB, JUND, JUP,
KAAG1, KALRN, KANK1, KANK1-AS1, KANK2, KANK3, KANK4, KANSL1, KANSL1-AS1, KANSL1L, KANSL2, KANSL3, KANTR, KARS1, KARS1P2, KASH5, KAT14, KAT2A, KAT2B, KAT5, KAT6A, KAT6B, KAT7, KAT8, KATNA1,
KATNAL1, KATNAL2, KATNB1, KATNBL1, KATNBL1P1, KATNIP, KAZALD1, KAZALD1-DT, KAZN, KBTBD11, KBTBD11-AS1, KBTBD11-OT1, KBTBD12, KBTBD13, KBTBD2, KBTBD3, KBTBD4, KBTBD6, KBTBD6-DT, KBTBD7, KBTBD8, KC6, KC877392.1, KC877982.1, KCMF1,
KCNA1, KCNA2, KCNA3, KCNA4, KCNA5, KCNA6-AS1, KCNA7, KCNAB1, KCNAB1-AS1, KCNAB1-AS2, KCNAB2, KCNAB3, KCNB1, KCNB2, KCNC1, KCNC2, KCNC3, KCNC4, KCNC4-DT, KCND1, KCND2, KCND3, KCND3-AS1, KCND3-IT1, KCNE1,
KCNE3, KCNE4, KCNE5, KCNF1, KCNG1, KCNG2, KCNG3, KCNG4, KCNH1, KCNH2, KCNH3, KCNH4, KCNH5, KCNH6, KCNH7, KCNH7-AS1, KCNH8, KCNIP1, KCNIP1-AS1, KCNIP1-OT1, KCNIP2, KCNIP2-AS1, KCNIP3, KCNIP4, KCNIP4-IT1,
KCNJ1, KCNJ10, KCNJ11, KCNJ12, KCNJ13, KCNJ14, KCNJ15, KCNJ16, KCNJ18, KCNJ2, KCNJ2-AS1, KCNJ3, KCNJ4, KCNJ5, KCNJ5-AS1, KCNJ6, KCNJ8, KCNJ9, KCNK1, KCNK10, KCNK12, KCNK13, KCNK16, KCNK17, KCNK2,
KCNK3, KCNK4, KCNK4-CATSPERZ, KCNK5, KCNK6, KCNK7, KCNK9, KCNMA1, KCNMA1-AS1, KCNMA1-AS2, KCNMB1, KCNMB2, KCNMB3, KCNMB4, KCNN1, KCNN2, KCNN3, KCNN4, KCNQ1, KCNQ1-AS1, KCNQ1DN, KCNQ1OT1, KCNQ2, KCNQ3, KCNQ4,
KCNQ5, KCNQ5-AS1, KCNRG, KCNS1, KCNS2, KCNS3, KCNT1, KCNT2, KCNU1, KCNV1, KCNV2, KCP, KCTD1, KCTD10, KCTD11, KCTD12, KCTD13, KCTD14, KCTD15, KCTD16, KCTD17, KCTD18, KCTD19, KCTD2, KCTD20,
KCTD21, KCTD21-AS1, KCTD3, KCTD4, KCTD5, KCTD6, KCTD7, KCTD8, KCTD9, KDELR1, KDELR2, KDELR3, KDF1, KDM1A, KDM1B, KDM2A, KDM2B, KDM3A, KDM3B, KDM4A, KDM4B, KDM4C, KDM4D, KDM5A, KDM5B,
KDM5C, KDM5D, KDM6A, KDM6B, KDM7A, KDM7A-DT, KDM8, KDR, KDSR, KDSR-DT, KEAP1, KEL, KF459542.1, KGD4, KHDC1, KHDC1-AS1, KHDC1L, KHDC3L, KHDC4, KHDRBS1, KHDRBS2, KHDRBS2-OT1, KHDRBS3, KHK, KHNYN,
KHSRP, KIAA0040, KIAA0087, KIAA0232, KIAA0319, KIAA0319L, KIAA0408, KIAA0513, KIAA0586, KIAA0753, KIAA0825, KIAA0930, KIAA1143, KIAA1143P2, KIAA1191, KIAA1191P1, KIAA1191P2, KIAA1210, KIAA1217, KIAA1328, KIAA1549, KIAA1549L, KIAA1586, KIAA1614, KIAA1614-AS1,
KIAA1671, KIAA1671-AS1, KIAA1755, KIAA1958, KIAA2012, KIAA2012-AS1, KIAA2013, KIAA2013P1, KICS2, KIDINS220, KIF11, KIF12, KIF13A, KIF13B, KIF14, KIF15, KIF16B, KIF17, KIF18A, KIF18B, KIF19, KIF1A, KIF1B, KIF1C, KIF20A,
KIF20B, KIF21A, KIF21B, KIF22, KIF23, KIF23-AS1, KIF25, KIF26A, KIF26B, KIF26B-AS1, KIF27, KIF2A, KIF2B, KIF2C, KIF3A, KIF3AP1, KIF3B, KIF3C, KIF4A, KIF4B, KIF5A, KIF5B, KIF5C, KIF6, KIF7,
KIF9, KIFAP3, KIFBP, KIFC1, KIFC2, KIFC3, KILH, KIN, KIR2DL3, KIR2DL4, KIR2DP1, KIR3DL2, KIR3DL3, KIR3DP1, KIR3DX1, KIRREL1, KIRREL2, KIRREL3, KIRREL3-AS2, KISS1, KISS1R, KIT, KITLG, KIZ, KL,
KLB, KLC1, KLC2, KLC3, KLC4, KLF1, KLF10, KLF11, KLF12, KLF13, KLF14, KLF15, KLF16, KLF2, KLF2-DT, KLF2P2, KLF2P4, KLF3, KLF4, KLF4P1, KLF5, KLF6, KLF7, KLF8, KLF9,
KLHDC1, KLHDC10, KLHDC2, KLHDC3, KLHDC4, KLHDC7A, KLHDC7B, KLHDC7B-DT, KLHDC8A, KLHDC8B, KLHDC9, KLHL1, KLHL10, KLHL11, KLHL12, KLHL13, KLHL14, KLHL17, KLHL18, KLHL2, KLHL20, KLHL21, KLHL22, KLHL24, KLHL25,
KLHL25P1, KLHL26, KLHL27, KLHL28, KLHL29, KLHL3, KLHL30, KLHL31, KLHL32, KLHL33, KLHL34, KLHL35, KLHL36, KLHL38, KLHL40, KLHL41, KLHL42, KLHL5, KLHL6, KLHL6-AS1, KLHL7, KLHL8, KLHL9, KLK1, KLK10,
KLK11, KLK12, KLK13, KLK14, KLK15, KLK2, KLK3, KLK4, KLK5, KLK6, KLK7, KLK8, KLK9, KLKB1, KLKP1, KLLN, KLRB1, KLRC1, KLRC4, KLRD1, KLRF1, KLRF2, KLRG1, KLRG2, KLRK1,
KMO, KMT2A, KMT2B, KMT2C, KMT2D, KMT2E, KMT5A, KMT5AP2, KMT5AP3, KMT5B, KMT5C, KNCN, KNDC1, KNG1, KNL1, KNOP1, KNOP1P2, KNSTRN, KNTC1, KPNA1, KPNA2, KPNA2P1, KPNA3, KPNA4, KPNA5,
KPNA6, KPNA7, KPNB1, KPNB1-DT, KPRP, KPTN, KRABD1, KRABD1-AS1, KRABD2, KRABD3, KRABD4, KRABD5, KRAS, KRCC1, KREMEN1, KREMEN2, KRI1, KRIT1, KRR1, KRT10, KRT10-AS1, KRT12, KRT13, KRT14, KRT15,
KRT16, KRT16P1, KRT16P6, KRT17, KRT17P3, KRT17P6, KRT18, KRT18P1, KRT18P12, KRT18P13, KRT18P14, KRT18P15, KRT18P16, KRT18P17, KRT18P21, KRT18P23, KRT18P24, KRT18P25, KRT18P26, KRT18P27, KRT18P29, KRT18P3, KRT18P31, KRT18P32, KRT18P36,
KRT18P38, KRT18P39, KRT18P4, KRT18P43, KRT18P45, KRT18P46, KRT18P48, KRT18P5, KRT18P50, KRT18P51, KRT18P52, KRT18P53, KRT18P54, KRT18P55, KRT18P56, KRT18P57, KRT18P59, KRT18P60, KRT18P61, KRT18P63, KRT18P64, KRT18P66, KRT18P67, KRT18P7, KRT18P9,
KRT19, KRT19P1, KRT19P2, KRT19P3, KRT2, KRT20, KRT222, KRT223P, KRT224P, KRT23, KRT24, KRT25, KRT26, KRT27, KRT32, KRT33B, KRT36, KRT37, KRT38, KRT39, KRT4, KRT40, KRT42P, KRT5, KRT6A,
KRT6C, KRT7, KRT7-AS, KRT71, KRT72, KRT73, KRT73-AS1, KRT74, KRT75, KRT76, KRT77, KRT78, KRT79, KRT8, KRT80, KRT81, KRT82, KRT84, KRT85, KRT86, KRT87P, KRT89P, KRT8P10, KRT8P12, KRT8P15,
KRT8P18, KRT8P19, KRT8P20, KRT8P22, KRT8P28, KRT8P3, KRT8P35, KRT8P36, KRT8P37, KRT8P41, KRT8P44, KRT8P45, KRT8P5, KRT8P9, KRT9, KRTAP1-1, KRTAP1-4, KRTAP1-5, KRTAP10-1, KRTAP10-10, KRTAP10-12, KRTAP10-2, KRTAP10-3, KRTAP10-4, KRTAP10-5,
KRTAP10-6, KRTAP10-7, KRTAP10-9, KRTAP11-1, KRTAP12-1, KRTAP12-2, KRTAP12-3, KRTAP13-2, KRTAP13-5P, KRTAP15-1, KRTAP16-1, KRTAP17-1, KRTAP19-2, KRTAP19-3, KRTAP19-4, KRTAP19-5, KRTAP19-8, KRTAP2-2, KRTAP2-3, KRTAP2-5P, KRTAP20-1, KRTAP20-2, KRTAP20-4, KRTAP21-2, KRTAP21-3,
KRTAP21-4P, KRTAP22-1, KRTAP23-1, KRTAP27-1, KRTAP29-1, KRTAP3-1, KRTAP3-3, KRTAP3-4P, KRTAP4-11, KRTAP4-12, KRTAP4-2, KRTAP4-3, KRTAP4-4, KRTAP4-6, KRTAP4-9, KRTAP5-1, KRTAP5-10, KRTAP5-11, KRTAP5-14P, KRTAP5-4, KRTAP5-5, KRTAP5-8, KRTAP5-9, KRTAP5-AS1, KRTAP6-1,
KRTAP6-2, KRTAP7-1, KRTAP9-10P, KRTAP9-2, KRTAP9-4, KRTAP9-6, KRTAP9-8, KRTAP9-9, KRTCAP2, KRTCAP3, KRTDAP, KSR1, KSR2, KTI12, KTN1, KTN1-AS1, KU-MEL-3, KXD1, KY, KYAT1, KYAT3, KYNU, L1CAM, L1TD1, L29074.1,
L2HGDH, L34079.2, L3HYPDH, L3MBTL1, L3MBTL2, L3MBTL3, L3MBTL4, LACC1, LACRT, LACTB, LACTB2, LACTB2-AS1, LACTBL1, LAD1, LAG3, LAGE3, LAIR1, LAIR2, LALBA, LAMA1, LAMA2, LAMA3, LAMA4, LAMA5, LAMA5-AS1,
LAMB1, LAMB2, LAMB3, LAMB4, LAMC1, LAMC1-AS1, LAMC2, LAMC3, LAMP1, LAMP2, LAMP3, LAMP5, LAMP5-AS1, LAMTOR1, LAMTOR2, LAMTOR3, LAMTOR4, LAMTOR5, LAMTOR5-AS1, LANCL1, LANCL2, LANCL3, LAP3, LAPTM4A, LAPTM4B,
LAPTM5, LARGE-AS1, LARGE1, LARGE1-AS1, LARGE2, LARP1, LARP1B, LARP1BP1, LARP1BP2, LARP1BP3, LARP4, LARP4B, LARP4B-DT, LARP6, LARP7, LARP7P1, LARP7P2, LARP7P4, LARS1, LARS2, LAS1L, LASP1, LASP1NB, LAT, LAT2,
LATS1, LATS2, LAX1, LAYN, LBH, LBHD1, LBHD2, LBP, LBR, LBX1-AS1, LBX2, LBX2-AS1, LCA5, LCA5L, LCAT, LCDR, LCE1B, LCE1C, LCE1D, LCE1E, LCE1F, LCE2A, LCE2D, LCE3A, LCE3C,
LCE3D, LCE3E, LCE4A, LCE5A, LCE6A, LCEP1, LCEP2, LCEP4, LCIIAR, LCK, LCLAT1, LCMT1, LCMT1-AS1, LCMT1-AS2, LCMT2, LCN1, LCN10, LCN12, LCN15, LCN2, LCN6, LCN8, LCN9, LCNL1, LCOR,
LCORL, LCP1, LCP2, LCT, LCT-AS1, LCTL, LDAF1, LDAH, LDB1, LDB2, LDB3, LDC1P, LDHA, LDHAL6A, LDHAL6B, LDHB, LDHC, LDHD, LDLR, LDLRAD1, LDLRAD2, LDLRAD3, LDLRAD4, LDLRAD4-AS1, LDLRAD4-AS3,
LDLRAP1, LDOC1, LEAP2, LECT2, LEF1, LEF1-AS1, LEFTY1, LEFTY2, LEFTY3P, LEKR1, LELP1, LEMD1, LEMD1-AS1, LEMD1-DT, LEMD2, LEMD3, LENEP, LENG1, LENG8, LENG8-AS1, LENG9, LEO1, LEP, LEPR, LEPROT,
LEPROTL1, LERFS, LETM1, LETM1P1, LETM2, LETMD1, LETR1, LEUTX, LFNG, LGALS1, LGALS12, LGALS13, LGALS14, LGALS16, LGALS2, LGALS3, LGALS3BP, LGALS4, LGALS7, LGALS8, LGALS8-AS1, LGALS9, LGALS9C, LGALSL, LGI1,
LGI2, LGI3, LGI4, LGMN, LGR4, LGR4-AS1, LGR5, LGR6, LGSN, LHB, LHCGR, LHFPL1, LHFPL2, LHFPL3-AS1, LHFPL4, LHFPL5, LHFPL6, LHFPL7, LHPP, LHX1, LHX1-DT, LHX2, LHX2-AS1, LHX3, LHX4,
LHX5, LHX6, LHX8, LHX9, LIAS, LIAT1, LIF, LIF-AS1, LIF-AS2, LIFR, LIFR-AS1, LIG1, LIG3, LIG4, LILRA1, LILRA2, LILRA4, LILRA5, LILRA6, LILRB1, LILRB2, LILRB3, LILRB4, LILRB5, LILRP2,
LIM2, LIMA1, LIMCH1, LIMD1, LIMD2, LIME1, LIMK1, LIMK2, LIMS1, LIMS1-AS1, LIMS2, LIN28A, LIN28B, LIN28B-AS1, LIN37, LIN52, LIN54, LIN7A, LIN7B, LIN7C, LIN9, LINC-PINT, LINC-ROR, LINC00028, LINC00051,
LINC00052, LINC00102, LINC00106, LINC00112, LINC00113, LINC00114, LINC00158, LINC00160, LINC00163, LINC00173, LINC00174, LINC00189, LINC00200, LINC00207, LINC00222, LINC00229, LINC00237, LINC00240, LINC00242, LINC00243, LINC00244, LINC00251, LINC00254, LINC00261, LINC00272,
LINC00273, LINC00278, LINC00283, LINC00293, LINC00294, LINC00297, LINC00301, LINC00302, LINC00303, LINC00304, LINC00305, LINC00307, LINC00309, LINC00310, LINC00311, LINC00316, LINC00323, LINC00326, LINC00327, LINC00330, LINC00334, LINC00336, LINC00339, LINC00343, LINC00345,
LINC00347, LINC00351, LINC00354, LINC00355, LINC00358, LINC00362, LINC00365, LINC00374, LINC00376, LINC00379, LINC00383, LINC00385, LINC00391, LINC00393, LINC00396, LINC00397, LINC00410, LINC00415, LINC00424, LINC00426, LINC00442, LINC00445, LINC00448, LINC00452, LINC00454,
LINC00457, LINC00459, LINC00460, LINC00462, LINC00463, LINC00466, LINC00467, LINC00469, LINC00471, LINC00472, LINC00473, LINC00474, LINC00477, LINC00479, LINC00484, LINC00485, LINC00486, LINC00487, LINC00488, LINC00489, LINC00491, LINC00492, LINC00494, LINC00499, LINC00501,
LINC00506, LINC00507, LINC00513, LINC00515, LINC00517, LINC00523, LINC00528, LINC00533, LINC00538, LINC00539, LINC00540, LINC00543, LINC00550, LINC00552, LINC00554, LINC00557, LINC00559, LINC00560, LINC00561, LINC00563, LINC00564, LINC00567, LINC00570, LINC00571, LINC00572,
LINC00574, LINC00575, LINC00578, LINC00583, LINC00589, LINC00592, LINC00601, LINC00602, LINC00604, LINC00605, LINC00606, LINC00607, LINC00609, LINC00612, LINC00613, LINC00616, LINC00618, LINC00620, LINC00624, LINC00628, LINC00629, LINC00632, LINC00635, LINC00639, LINC00640,
LINC00641, LINC00642, LINC00645, LINC00648, LINC00652, LINC00654, LINC00656, LINC00658, LINC00659, LINC00661, LINC00662, LINC00664, LINC00665, LINC00667, LINC00668, LINC00670, LINC00671, LINC00680, LINC00682, LINC00685, LINC00687, LINC00689, LINC00690, LINC00691, LINC00698,
LINC00703, LINC00706, LINC00707, LINC00708, LINC00710, LINC00838, LINC00839, LINC00841, LINC00846, LINC00847, LINC00850, LINC00851, LINC00852, LINC00853, LINC00856, LINC00857, LINC00858, LINC00862, LINC00863, LINC00867, LINC00869, LINC00870, LINC00871, LINC00877, LINC00879,
LINC00881, LINC00885, LINC00886, LINC00896, LINC00898, LINC00901, LINC00904, LINC00906, LINC00907, LINC00908, LINC00910, LINC00911, LINC00917, LINC00919, LINC00921, LINC00922, LINC00924, LINC00926, LINC00927, LINC00928, LINC00929, LINC00933, LINC00934, LINC00937, LINC00939,
LINC00940, LINC00941, LINC00942, LINC00943, LINC00945, LINC00951, LINC00954, LINC00957, LINC00958, LINC00960, LINC00964, LINC00968, LINC00970, LINC00971, LINC00972, LINC00973, LINC00974, LINC00989, LINC00993, LINC00994, LINC00996, LINC01003, LINC01005, LINC01007, LINC01010,
LINC01011, LINC01012, LINC01013, LINC01014, LINC01015, LINC01016, LINC01018, LINC01020, LINC01022, LINC01028, LINC01029, LINC01036, LINC01038, LINC01043, LINC01047, LINC01048, LINC01053, LINC01056, LINC01069, LINC01074, LINC01082, LINC01087, LINC01089, LINC01090, LINC01091,
LINC01093, LINC01095, LINC01097, LINC01098, LINC01101, LINC01102, LINC01103, LINC01104, LINC01107, LINC01108, LINC01109, LINC01111, LINC01115, LINC01116, LINC01117, LINC01121, LINC01124, LINC01126, LINC01128, LINC01132, LINC01133, LINC01134, LINC01139, LINC01140, LINC01142,
LINC01143, LINC01144, LINC01145, LINC01148, LINC01149, LINC01152, LINC01153, LINC01159, LINC01162, LINC01163, LINC01164, LINC01168, LINC01169, LINC01177, LINC01180, LINC01191, LINC01192, LINC01193, LINC01194, LINC01198, LINC01201, LINC01204, LINC01205, LINC01206, LINC01209,
LINC01210, LINC01214, LINC01215, LINC01216, LINC01221, LINC01224, LINC01227, LINC01228, LINC01229, LINC01231, LINC01233, LINC01234, LINC01235, LINC01239, LINC01241, LINC01243, LINC01249, LINC01250, LINC01251, LINC01252, LINC01254, LINC01255, LINC01258, LINC01259, LINC01260,
LINC01262, LINC01264, LINC01266, LINC01270, LINC01271, LINC01273, LINC01275, LINC01276, LINC01278, LINC01280, LINC01282, LINC01285, LINC01287, LINC01289, LINC01290, LINC01291, LINC01293, LINC01298, LINC01299, LINC01300, LINC01304, LINC01305, LINC01307, LINC01310, LINC01315,
LINC01317, LINC01318, LINC01322, LINC01327, LINC01332, LINC01333, LINC01336, LINC01337, LINC01339, LINC01342, LINC01347, LINC01348, LINC01350, LINC01353, LINC01354, LINC01356, LINC01359, LINC01361, LINC01362, LINC01363, LINC01364, LINC01365, LINC01366, LINC01375, LINC01376,
LINC01381, LINC01387, LINC01391, LINC01392, LINC01393, LINC01395, LINC01396, LINC01397, LINC01399, LINC01402, LINC01404, LINC01409, LINC01410, LINC01411, LINC01414, LINC01416, LINC01419, LINC01425, LINC01426, LINC01427, LINC01429, LINC01431, LINC01432, LINC01433, LINC01435,
LINC01436, LINC01442, LINC01443, LINC01444, LINC01445, LINC01446, LINC01447, LINC01448, LINC01450, LINC01451, LINC01455, LINC01460, LINC01465, LINC01467, LINC01470, LINC01471, LINC01474, LINC01477, LINC01479, LINC01480, LINC01481, LINC01482, LINC01483, LINC01484, LINC01485,
LINC01487, LINC01490, LINC01492, LINC01495, LINC01497, LINC01500, LINC01501, LINC01502, LINC01503, LINC01504, LINC01506, LINC01508, LINC01511, LINC01513, LINC01514, LINC01516, LINC01520, LINC01523, LINC01524, LINC01526, LINC01527, LINC01531, LINC01535, LINC01538, LINC01547,
LINC01549, LINC01550, LINC01551, LINC01553, LINC01554, LINC01555, LINC01558, LINC01559, LINC01561, LINC01562, LINC01563, LINC01564, LINC01565, LINC01566, LINC01567, LINC01569, LINC01572, LINC01574, LINC01581, LINC01582, LINC01585, LINC01586, LINC01587, LINC01591, LINC01592,
LINC01600, LINC01603, LINC01605, LINC01606, LINC01607, LINC01608, LINC01609, LINC01611, LINC01612, LINC01613, LINC01614, LINC01619, LINC01623, LINC01625, LINC01627, LINC01629, LINC01630, LINC01635, LINC01637, LINC01638, LINC01639, LINC01641, LINC01643, LINC01644, LINC01646,
LINC01648, LINC01649, LINC01654, LINC01656, LINC01657, LINC01664, LINC01665, LINC01668, LINC01671, LINC01679, LINC01680, LINC01681, LINC01684, LINC01686, LINC01687, LINC01690, LINC01692, LINC01694, LINC01695, LINC01696, LINC01697, LINC01700, LINC01703, LINC01704, LINC01708,
LINC01711, LINC01716, LINC01717, LINC01721, LINC01726, LINC01728, LINC01730, LINC01732, LINC01734, LINC01736, LINC01738, LINC01739, LINC01742, LINC01743, LINC01744, LINC01748, LINC01750, LINC01751, LINC01755, LINC01757, LINC01762, LINC01766, LINC01767, LINC01770, LINC01774,
LINC01775, LINC01776, LINC01777, LINC01778, LINC01779, LINC01780, LINC01781, LINC01782, LINC01783, LINC01784, LINC01787, LINC01788, LINC01794, LINC01797, LINC01800, LINC01802, LINC01805, LINC01806, LINC01808, LINC01810, LINC01812, LINC01815, LINC01816, LINC01817, LINC01818,
LINC01819, LINC01820, LINC01821, LINC01823, LINC01824, LINC01825, LINC01826, LINC01827, LINC01829, LINC01830, LINC01831, LINC01833, LINC01837, LINC01840, LINC01843, LINC01844, LINC01845, LINC01847, LINC01849, LINC01852, LINC01854, LINC01856, LINC01861, LINC01864, LINC01867,
LINC01870, LINC01871, LINC01872, LINC01875, LINC01876, LINC01878, LINC01884, LINC01886, LINC01888, LINC01890, LINC01891, LINC01892, LINC01893, LINC01895, LINC01898, LINC01902, LINC01903, LINC01905, LINC01913, LINC01914, LINC01915, LINC01916, LINC01919, LINC01920, LINC01923,
LINC01924, LINC01925, LINC01928, LINC01929, LINC01931, LINC01932, LINC01933, LINC01940, LINC01944, LINC01945, LINC01946, LINC01947, LINC01950, LINC01951, LINC01954, LINC01956, LINC01960, LINC01962, LINC01963, LINC01964, LINC01968, LINC01969, LINC01970, LINC01972, LINC01973,
LINC01978, LINC01979, LINC01981, LINC01985, LINC01987, LINC01988, LINC01989, LINC01990, LINC01992, LINC01993, LINC01998, LINC01999, LINC02002, LINC02008, LINC02009, LINC02010, LINC02011, LINC02014, LINC02015, LINC02016, LINC02017, LINC02018, LINC02022, LINC02024, LINC02025,
LINC02026, LINC02028, LINC02029, LINC02032, LINC02033, LINC02035, LINC02037, LINC02040, LINC02042, LINC02043, LINC02044, LINC02047, LINC02050, LINC02052, LINC02053, LINC02054, LINC02055, LINC02056, LINC02059, LINC02064, LINC02068, LINC02069, LINC02070, LINC02072, LINC02074,
LINC02075, LINC02078, LINC02082, LINC02083, LINC02090, LINC02093, LINC02098, LINC02099, LINC02101, LINC02103, LINC02104, LINC02105, LINC02106, LINC02107, LINC02108, LINC02112, LINC02115, LINC02118, LINC02120, LINC02122, LINC02123, LINC02128, LINC02130, LINC02133, LINC02138,
LINC02139, LINC02140, LINC02141, LINC02142, LINC02145, LINC02148, LINC02150, LINC02153, LINC02160, LINC02166, LINC02167, LINC02168, LINC02169, LINC02171, LINC02172, LINC02174, LINC02175, LINC02179, LINC02181, LINC02186, LINC02191, LINC02192, LINC02193, LINC02194, LINC02199,
LINC02200, LINC02201, LINC02202, LINC02203, LINC02204, LINC02205, LINC02209, LINC02210, LINC02210-CRHR1, LINC02212, LINC02213, LINC02217, LINC02218, LINC02221, LINC02223, LINC02225, LINC02226, LINC02227, LINC02230, LINC02231, LINC02235, LINC02236, LINC02239, LINC02240, LINC02241,
LINC02242, LINC02243, LINC02244, LINC02245, LINC02247, LINC02248, LINC02249, LINC02251, LINC02256, LINC02257, LINC02259, LINC02261, LINC02262, LINC02263, LINC02264, LINC02265, LINC02268, LINC02270, LINC02271, LINC02272, LINC02273, LINC02274, LINC02275, LINC02276, LINC02279,
LINC02280, LINC02282, LINC02285, LINC02286, LINC02287, LINC02288, LINC02289, LINC02290, LINC02291, LINC02292, LINC02293, LINC02294, LINC02299, LINC02303, LINC02304, LINC02305, LINC02307, LINC02309, LINC02312, LINC02316, LINC02317, LINC02318, LINC02321, LINC02323, LINC02324,
LINC02325, LINC02328, LINC02330, LINC02338, LINC02343, LINC02345, LINC02346, LINC02347, LINC02348, LINC02349, LINC02352, LINC02355, LINC02356, LINC02357, LINC02360, LINC02361, LINC02363, LINC02366, LINC02367, LINC02368, LINC02369, LINC02371, LINC02372, LINC02375, LINC02377,
LINC02380, LINC02381, LINC02386, LINC02387, LINC02388, LINC02389, LINC02391, LINC02392, LINC02393, LINC02395, LINC02396, LINC02402, LINC02403, LINC02404, LINC02406, LINC02408, LINC02410, LINC02411, LINC02412, LINC02418, LINC02420, LINC02421, LINC02423, LINC02424, LINC02426,
LINC02429, LINC02431, LINC02432, LINC02433, LINC02434, LINC02436, LINC02443, LINC02444, LINC02446, LINC02453, LINC02454, LINC02458, LINC02461, LINC02470, LINC02471, LINC02472, LINC02473, LINC02476, LINC02482, LINC02487, LINC02492, LINC02493, LINC02498, LINC02499, LINC02502,
LINC02503, LINC02504, LINC02506, LINC02509, LINC02511, LINC02517, LINC02518, LINC02519, LINC02521, LINC02522, LINC02523, LINC02524, LINC02525, LINC02526, LINC02527, LINC02529, LINC02532, LINC02534, LINC02537, LINC02538, LINC02539, LINC02540, LINC02541, LINC02542, LINC02545,
LINC02547, LINC02548, LINC02549, LINC02550, LINC02552, LINC02554, LINC02556, LINC02559, LINC02563, LINC02569, LINC02572, LINC02576, LINC02577, LINC02579, LINC02582, LINC02583, LINC02587, LINC02590, LINC02593, LINC02594, LINC02596, LINC02603, LINC02607, LINC02608, LINC02609,
LINC02610, LINC02611, LINC02612, LINC02613, LINC02614, LINC02615, LINC02617, LINC02619, LINC02620, LINC02621, LINC02623, LINC02624, LINC02626, LINC02633, LINC02639, LINC02641, LINC02642, LINC02643, LINC02644, LINC02648, LINC02649, LINC02650, LINC02652, LINC02653, LINC02658,
LINC02659, LINC02661, LINC02662, LINC02669, LINC02670, LINC02671, LINC02673, LINC02674, LINC02682, LINC02683, LINC02684, LINC02685, LINC02688, LINC02691, LINC02693, LINC02702, LINC02704, LINC02706, LINC02709, LINC02710, LINC02712, LINC02714, LINC02716, LINC02719, LINC02722,
LINC02723, LINC02724, LINC02725, LINC02727, LINC02728, LINC02730, LINC02731, LINC02733, LINC02734, LINC02735, LINC02737, LINC02739, LINC02742, LINC02744, LINC02746, LINC02747, LINC02749, LINC02752, LINC02753, LINC02754, LINC02755, LINC02756, LINC02757, LINC02758, LINC02759,
LINC02761, LINC02762, LINC02763, LINC02764, LINC02766, LINC02772, LINC02774, LINC02777, LINC02789, LINC02790, LINC02791, LINC02798, LINC02800, LINC02803, LINC02804, LINC02809, LINC02815, LINC02817, LINC02818, LINC02823, LINC02824, LINC02826, LINC02828, LINC02831, LINC02833,
LINC02837, LINC02843, LINC02844, LINC02845, LINC02846, LINC02848, LINC02851, LINC02860, LINC02862, LINC02863, LINC02864, LINC02868, LINC02869, LINC02870, LINC02872, LINC02873, LINC02875, LINC02877, LINC02880, LINC02882, LINC02884, LINC02889, LINC02891, LINC02897, LINC02898,
LINC02899, LINC02900, LINC02901, LINC02902, LINC02906, LINC02907, LINC02908, LINC02909, LINC02912, LINC02914, LINC02915, LINC02920, LINC02925, LINC02930, LINC02931, LINC02932, LINC02936, LINC02941, LINC02944, LINC02947, LINC02950, LINC02951, LINC02953, LINC02954, LINC02955,
LINC02957, LINC02958, LINC02961, LINC02963, LINC02965, LINC02971, LINC02980, LINC02981, LINC02982, LINC02983, LINC02984, LINC02985, LINC02987, LINC02990, LINC02991, LINC02997, LINC03002, LINC03007, LINC03008, LINC03009, LINC03011, LINC03012, LINC03013, LINC03014, LINC03015,
LINC03016, LINC03017, LINC03019, LINC03020, LINC03021, LINC03022, LINC03023, LINC03033, LINC03034, LINC03036, LINC03040, LINC03041, LINC03043, LINC03046, LINC03048, LINC03050, LINC03051, LINC03052, LINC03057, LINC03062, LINC03064, LINC03065, LINC03066, LINC03078, LINC03082,
LINC03098, LINC03099, LINC03100, LINC03102, LINC03103, LINC03107, LINC03110, LINC03121, LINC03122, LINC03123, LINC03125, LINC03126, LINC03129, LINC03133, LINC03135, LINC03140, LINC03143, LINC03146, LINC03152, LINC03189, LINC03199, LINC03209, LINC03223, LINC03227, LINC03235,
LINC03236, LINGO1, LINGO1-AS1, LINGO1-AS2, LINGO1-AS3, LINGO4, LINS1, LIPA, LIPC, LIPC-AS1, LIPE, LIPF, LIPG, LIPH, LIPI, LIPJ, LIPK, LIPM, LIPN, LIPT1, LIPT2, LIPT2-AS1, LITAF, LITAFD, LITATS1,
LIX1, LIX1L, LIX1L-AS1, LKAAEAR1, LL0XNC01-250H12.3, LL22NC01-81G9.3, LLGL1, LLGL2, LLPH, LLPH-DT, LLPHP1, LMAN1, LMAN1L, LMAN2, LMAN2L, LMBR1, LMBR1L, LMBRD1, LMBRD2, LMCD1, LMF1, LMF1-AS1, LMF2, LMLN, LMNA,
LMNB1, LMNB1-DT, LMNB2, LMNTD1, LMNTD2, LMNTD2-AS1, LMO1, LMO2, LMO3, LMO4, LMO7, LMO7-AS1, LMOD1, LMOD2, LMOD3, LMTK1, LMTK2, LMTK3, LMX1A, LMX1B, LMX1B-DT, LNC-LBCS, LNCARSR, LNCATV, LNCBRM,
LNCEGFL7OS, LNCHR1, LNCMB1, LNCMB2, LNCOC1, LNCOG, LNCPRESS1, LNCROPM, LNCTAM34A, LNP1, LNPEP, LNPK, LNX1, LNX1-AS1, LNX1-AS2, LNX2, LOC100127917, LOC100128052, LOC100128059, LOC100128079, LOC100128093, LOC100128293, LOC100128334, LOC100128362, LOC100128548,
LOC100128610, LOC100128655, LOC100128770, LOC100128833, LOC100128906, LOC100128939, LOC100128993, LOC100129144, LOC100129215, LOC100129344, LOC100129434, LOC100129554, LOC100129573, LOC100129616, LOC100129734, LOC100129774, LOC100129844, LOC100129847, LOC100129923, LOC100130018, LOC100130121, LOC100130137, LOC100130177, LOC100130268, LOC100130357,
LOC100130548, LOC100130587, LOC100130602, LOC100130612, LOC100130748, LOC100130861, LOC100130881, LOC100131038, LOC100131041, LOC100131425, LOC100131465, LOC100131496, LOC100131553, LOC100131557, LOC100131736, LOC100131785, LOC100131939, LOC100132078, LOC100132659, LOC100132669, LOC100132686, LOC100132834, LOC100132977, LOC100133127, LOC100133225,
LOC100133252, LOC100133316, LOC100271832, LOC100287148, LOC100287243, LOC100287290, LOC100287355, LOC100287430, LOC100287498, LOC100287792, LOC100287808, LOC100287856, LOC100288001, LOC100288073, LOC100288097, LOC100288123, LOC100288172, LOC100288208, LOC100288233, LOC100288416, LOC100288484, LOC100288590, LOC100288637, LOC100288683, LOC100288763,
LOC100289230, LOC100289470, LOC100289479, LOC100289568, LOC100310782, LOC100418723, LOC100418768, LOC100418888, LOC100418959, LOC100419016, LOC100419046, LOC100419058, LOC100419073, LOC100419092, LOC100419154, LOC100419293, LOC100419318, LOC100419366, LOC100419447, LOC100419503, LOC100419506, LOC100419512, LOC100419513, LOC100419572, LOC100419654,
LOC100419668, LOC100419679, LOC100419684, LOC100419692, LOC100419701, LOC100419712, LOC100419741, LOC100419755, LOC100419775, LOC100419783, LOC100419784, LOC100419812, LOC100419830, LOC100419839, LOC100419851, LOC100419859, LOC100419912, LOC100419913, LOC100419928, LOC100419932, LOC100419977, LOC100420008, LOC100420019, LOC100420020, LOC100420057,
LOC100420066, LOC100420114, LOC100420116, LOC100420127, LOC100420186, LOC100420205, LOC100420214, LOC100420228, LOC100420247, LOC100420254, LOC100420298, LOC100420320, LOC100420323, LOC100420324, LOC100420347, LOC100420385, LOC100420386, LOC100420403, LOC100420423, LOC100420424, LOC100420430, LOC100420514, LOC100420531, LOC100420532, LOC100420534,
LOC100420572, LOC100420642, LOC100420658, LOC100420680, LOC100420683, LOC100420742, LOC100420801, LOC100420802, LOC100420803, LOC100420839, LOC100420845, LOC100420879, LOC100420880, LOC100420899, LOC100420930, LOC100420981, LOC100420983, LOC100420990, LOC100421028, LOC100421087, LOC100421093, LOC100421116, LOC100421122, LOC100421126, LOC100421142,
LOC100421158, LOC100421160, LOC100421165, LOC100421173, LOC100421257, LOC100421259, LOC100421308, LOC100421343, LOC100421347, LOC100421386, LOC100421387, LOC100421400, LOC100421402, LOC100421465, LOC100421513, LOC100421603, LOC100421622, LOC100421658, LOC100421673, LOC100421692, LOC100421751, LOC100421775, LOC100421787, LOC100421868, LOC100422013,
LOC100422024, LOC100422053, LOC100422204, LOC100422263, LOC100422267, LOC100422287, LOC100422300, LOC100422319, LOC100422334, LOC100422398, LOC100422399, LOC100422418, LOC100422441, LOC100422453, LOC100422497, LOC100422513, LOC100422519, LOC100422526, LOC100422528, LOC100422548, LOC100422549, LOC100422587, LOC100422622, LOC100422633, LOC100422637
